Gene list: glycoprotein metabolic process (GO:0009100)
Species: Caenorhabditis elegans
Database: WormEnrichr library GO Biological Process 2018
Set type: genes annotated to a Gene Ontology biological process

Genes (24):
C04E12.4, R04B3.2, C17B7.5, mans-4, aman-3, Y50D4B.4, C04E12.5, C17D12.3, ZK1053.7, eng-1, aman-2, W04G5.5, F35F10.1, galt-1, otpl-2, mans-3, aman-1, C33G3.4, W04G5.4, oga-1, mans-1, mans-2, png-1, txt-11
